# PMC10507829__F1

Organism: Homo sapiens
Source: Harmonizome dataset PFOCR Pathway Figure Associations 2024
Set type: pathway
Association: protein-pathway associations extracted from figures in published literature
Measurement: association by literature curation

Extracellular matrix-induced signaling pathways in mesenchymal stem/stromal cells (Pathway Figure Optical Character Recognition, )

Genes (60):
RAF1, STAT3, AKT3, PTEN, CDC42, ITPR1, CTTN, FYN, RAC1, ELK1, HRAS, EGF, ARAF, CTNNB1, PXN, SRC, HOXD10, VEGFA, PRKACA, WAS, DOCK1, PDPK1, GAB1, CCND1, PLCE1,
DROSHA, TLN1, CTSL, ARHGAP35, FLNA, PAK4, CRK, CAMK2A, ACTN4, GRB2, SHC2, HSPB2, RAPGEF1, BCL2, PTK2, JUN, CAV1, ARHGEF12, MYL12B, VAV3, EGFR, PRKCA, EMP2, ZYX, MAP2K1,
CAPN2, VASP, CD44, RHOA, BCAR1, ITGB1, PPP1R12A, KDR, ITGA11, BAD

Study: PMC10507829
Link: https://pfocr.wikipathways.org/figures/PMC10507829__F1.html
